Organism: Caenorhabditis elegans
Source: WormEnrichr library Coexpression Predicted GO Biological Process 2018
Set type: genes predicted for the term from their co-expression with genes already linked to it

Genes (136):
aex-3, afd-1, ain-2, apa-2, atg-2, bug-1, cam-1, cbp-1, cdh-4, ced-11, ceh-20, ceh-6, chd-3, che-12, cht-1, ckr-2, cls-3, cnt-2, coh-1, cpna-5, csk-1, daf-1, daf-19, daf-3, dct-1,
dep-1, dgk-1, dlg-1, dpy-27, efn-4, egl-27, egl-30, elks-1, epc-1, epg-7, eya-1, F10E7.9, fmi-1, gcy-22, gcy-8, gei-4, glc-3, glr-1, gpcp-1, gsp-2, hif-1, hmg-1.2, hst-3.2, jac-1, jmjd-3.1,
jnk-1, klc-2, kpc-1, lad-2, ldb-1, let-526, lgl-1, lim-4, lin-14, lin-28, lin-59, lrch-1, lrk-1, lrp-2, lsy-12, M03C11.1, mab-20, madd-2, magi-1, mapk-15, mec-8, mig-10, mtm-3, myrf-2, nca-2,
nhr-25, nsy-1, nurf-1, ogt-1, olrn-1, osm-1, pbrm-1, pha-4, pkn-1, plx-1, plx-2, pmk-2, pmk-3, ptp-3, qui-1, rbc-1, rbf-1, rpm-1, sax-3, sdc-3, ser-3, set-16, slo-1, sma-9, snx-27,
sol-1, sop-2, sor-1, spc-1, sup-37, syd-1, syd-2, syg-1, tam-1, tbc-8, ten-1, toca-1, tol-1, trk-1, unc-10, unc-103, unc-108, unc-14, unc-16, unc-18, unc-2, unc-33, unc-40, unc-41, unc-44,
unc-5, unc-51, unc-70, unc-73, unc-79, unc-80, unc-84, vab-1, zag-1, zfp-1, zoo-1

Gene list: positive regulation of autophagosome assembly (GO:2000786)
